Organism: Homo sapiens
Source: miEAA, NPInter mature

microRNAs (86):
hsa-miR-101-3p, hsa-miR-105-3p, hsa-miR-106a-3p, hsa-miR-1183, hsa-miR-1244, hsa-miR-1253, hsa-miR-125a-3p, hsa-miR-126-3p, hsa-miR-1266-5p, hsa-miR-128-3p, hsa-miR-1294, hsa-miR-132-3p, hsa-miR-1324, hsa-miR-137-3p, hsa-miR-144-3p, hsa-miR-145-3p, hsa-miR-148a-3p, hsa-miR-154-3p, hsa-miR-15b-3p, hsa-miR-16-2-3p, hsa-miR-181b-5p, hsa-miR-181d-5p, hsa-miR-185-3p, hsa-miR-186-3p, hsa-miR-194-5p,
hsa-miR-195-3p, hsa-miR-199a-3p, hsa-miR-199b-3p, hsa-miR-205-3p, hsa-miR-2117, hsa-miR-212-3p, hsa-miR-216a-3p, hsa-miR-221-3p, hsa-miR-222-3p, hsa-miR-224-3p, hsa-miR-25-3p, hsa-miR-27a-3p, hsa-miR-27b-3p, hsa-miR-301a-3p, hsa-miR-3074-3p, hsa-miR-30b-3p, hsa-miR-3119, hsa-miR-3121-3p, hsa-miR-3129-5p, hsa-miR-3133, hsa-miR-3136-5p, hsa-miR-3140-3p, hsa-miR-3142, hsa-miR-3143, hsa-miR-3145-3p,
hsa-miR-3147, hsa-miR-3168, hsa-miR-3198, hsa-miR-32-3p, hsa-miR-33a-3p, hsa-miR-33b-3p, hsa-miR-363-3p, hsa-miR-367-3p, hsa-miR-3681-3p, hsa-miR-373-3p, hsa-miR-379-3p, hsa-miR-411-3p, hsa-miR-4259, hsa-miR-4306, hsa-miR-4328, hsa-miR-4458, hsa-miR-448, hsa-miR-4500, hsa-miR-485-3p, hsa-miR-487a-3p, hsa-miR-522-3p, hsa-miR-545-3p, hsa-miR-548s, hsa-miR-548t-5p, hsa-miR-586,
hsa-miR-616-3p, hsa-miR-624-3p, hsa-miR-652-3p, hsa-miR-656-3p, hsa-miR-664a-3p, hsa-miR-7-1-3p, hsa-miR-7-2-3p, hsa-miR-92a-1-5p, hsa-miR-92b-3p, hsa-miR-943, hsa-miR-98-5p

microRNA set: TMED5
